Organism: Macaca mulatta
Source: Gene Ontology annotations
Aspect: biological process
Evidence codes: IEA electronic annotation

Genes annotated directly: involved in, IEA (5):
- WNT11 (Wnt family member 11)
- GJA5 (gap junction protein alpha 5)
- NPHP3 (nephrocystin 3)
- ANK2 (ankyrin 2)
- WNT5A (Wnt family member 5A)

Further genes annotated to more specific terms (11):
- ISL1 (ISL LIM homeobox 1)
- GATA4 (GATA binding protein 4)
- BMPR2 (bone morphogenetic protein receptor type 2)
- HEY2 (hes related family bHLH transcription factor with YRPW motif 2)
- NKX2-5 (NK2 homeobox 5)
- ACVR1 (activin A receptor type 1)
- SOX4 (SRY-box transcription factor 4)
- NOTCH2 (notch receptor 2)
- TGFB2 (transforming growth factor beta 2)
- TBX20 (T-box transcription factor 20)
- ZFPM1 (zinc finger protein, FOG family member 1)

GO term: atrial septum development
The progression of the atrial septum over time, from its initial formation to the mature structure.
Identifier: GO:0003283
Parent terms: is a cardiac septum development; part of cardiac atrium development
Child terms with annotated genes: septum primum development (4); septum secundum development (2); atrial septum morphogenesis (11)
